# Thrombocythemia, Hemorrhagic

Organism: Homo sapiens
Source: Harmonizome dataset HuGE Navigator Gene-Phenotype Associations
Set type: phenotype
Association: gene-phenotype associations by automated GWAS curation
Measurement: genetic association by text-mining

Genes (10):
EPOR, F2, F5, GATA1, GP1BA, HFE, ITGB3, JAK2, MPL, THPO
